# cyclin E2-CDK2 complex

Organism: Xenopus tropicalis
Source: Gene Ontology annotations
Aspect: cellular component
Evidence codes: IBA biological aspect of ancestor

A protein complex consisting of cyclin E2 and cyclin-dependent kinase 2 (CDK2). Cyclins are characterized by periodicity in protein abundance throughout the cell cycle. Cyclin-dependent kinases represent a family of serine/threonine protein kinases that become active upon binding to a cyclin regulatory partner.

Genes annotated directly (1):
- ccne2 (cyclin E2): part of, IBA

Identifier: GO:0097135
Parent terms: is a cyclin-dependent protein kinase holoenzyme complex
